P-TEFb complex
Rattus norvegicus, Gene Ontology annotations

A dimeric positive transcription elongation factor complex b that comprises a cyclin-dependent kinase containing the catalytic subunit, Cdk9, and a regulatory subunit, cyclin T.

Identifier: GO:0070691
Parent terms: is a cyclin/CDK positive transcription elongation factor complex
Aspect: cellular component
Evidence codes: ISO sequence orthology; ISS sequence or structural similarity

Genes annotated directly (2):
- Ccnt1 (cyclin T1): part of, ISO
- Cdk9 (cyclin-dependent kinase 9): part of, ISS; ISO
